# resolvin D biosynthesis

Organism: Homo sapiens
Source: Biocyc, Enrichment Map gene sets

Genes (5):
- ALOX12 (arachidonate 12-lipoxygenase, 12S type)
- ALOX15 (arachidonate 15-lipoxygenase)
- ALOX5 (arachidonate 5-lipoxygenase)
- EPHX3 (epoxide hydrolase 3)
- GPX4 (glutathione peroxidase 4)

Identifier: PWY66-397
